Organism: Mus musculus
Source: miEAA, miRWalk GO mature

microRNAs (9):
mmu-miR-136-5p, mmu-miR-15a-5p, mmu-miR-181a-5p, mmu-miR-24-3p, mmu-miR-301b-3p, mmu-miR-340-5p, mmu-miR-34b-5p, mmu-miR-425-5p, mmu-miR-7b-5p

microRNA set: GO0008093 cytoskeletal adaptor activity
